Organism: Rattus norvegicus
Source: miEAA, GO Annotations indirect mature

microRNAs (1):
rno-miR-290

microRNA set: regulation of phosphoprotein phosphatase activity (GO:0043666)
